Transcription factor: PAX2 (paired box 2)
Species: Homo sapiens
Database: ChEA3 tissue library, ovary
Content: genes co-expressed with the factor in samples of this tissue

Co-expressed genes (300):
FOXD4, TMEM132E, PCDH8, NRXN2, ALX4, ARX, RP4-800G7.2, LRRC4B, FOXP4, BCAN, C1QL4, GRK1, SV2C, FOXD4L1, ROR2, CMTM5, RP11-49P4.7, KCNC1, MXRA5Y, RP11-496I2.7, RP11-697E2.12, VWFP1, RAX2, GPRC5B, MAG,
ZNF786, RP11-335E8.1, SLIT1, MAFIP, RTL1, CD248, RP13-395E19.2, VASN, GPR20, C1QTNF4, ADRA1D, LRRTM1, GARS1P1, AP000344.4, FLRT1, TPBGL, DIPK1B, DIO3, CCDC78, CENPVL3, PCDHA2, RBMXL3, CTNNA2, ALK, VAX2,
HOXD11, SEMA3G, RP11-736N17.11, AC005336.5, CHRNA1, RP1-137F1.3, AC009336.19, ZNF648, PCDHB18P, PFN3, ZNF703, CASKIN1, TRIL, LHX1, AL034550.1, SPSB3, MAPK8IP3, PPY2P, VN1R25P, ST8SIA2, KCP, KRABD3, RP11-293B20.2, PRRT4, SSPOP,
PDK2, SNRPEP9, ZBTB12, RPL5P7, PLXNA2, RHBDL1, ARMC5, SLC18A3, GLI2, MED12, RP1-27O5.3, GDF5, PCDHA1, CPXM1, TNRC18, RP11-496I2.4, PDZD4, ZNF212, ZNF425, RTN4R, GLIS2, OR7E31P, ZNF282, KCND3, SLC7A8,
EBLN1, CGB1, DNAAF5, DPYSL4, PLAC9, PDIA4, SIX6, AC092162.2, TECPR2, TSC2, KCNH2, NOTCH3, HS6ST1P1, SLC60A1, H3C6, PYY, KCNG3, AC007389.1, FAM181A, KIRREL3, AC112497.1, NAA60, TSSK2, IGLL1, NTN3,
FGFR1, DTX1, BTBD17, ADGRB1, AC009517.2, NHLRC4, RP11-460E7.8, TCF7L1, SCN5A, YAP1P2, CHRNG, BRI3P1, THOC6, TGFB3, SOX21, RIPPLY1, NR5A1, GOLGA2P8, ESPNL, FOXG1, TELO2, ONECUT2, PCDHB12, MATN4, PTCH1,
ASTL, NELL1, RP11-613H2.1, RP11-215D10.1, RP11-696L21.2, MARK2P17, RSU1P3, RCOR2, RPS3AP34, HNRNPA3P3, OAF, PUDPP3, GRM4, RPL5P16, CHCHD3P2, RP11-553L6.3, ACTRT2, ARPC3P1, TSEN15P2, VWF, RP4-673D20.6, GS1-383H3.6, DVL3, RP11-118D22.3, GPR45,
SEMA3F, HMGB3P26, CTC-534B23.1, RP11-66N11.6, DNASE1L2, SEPTIN7P3, AC010975.2, TNFRSF17, HMGB3P6, AP003385.2, INTS1, HNRNPA1P61, TUBB8, SNHG33, GU182343.1, CRHR2, SCARF2, TMEM121B, ZNF618, CCDC71, HOXD13, SPDYE18, SEPTIN5, SOCS5P5, ATP2B3,
USH1G, POU5F1B, PRG2, PVALB, BCL6B, CHTF18, NALF2, RP11-568G20.2, CYP26B1, SETP10, RNF157, FOXO3B, RP11-791G16.4, ZIC4, ARHGEF40, LRIG1, TTYH3, DNASE1, KRT18P12, HOXD9, NDUFB4P9, LLGL1, C1QBPP1, SMIM35, TMEM108,
MRPL28, ASB12, OCSTAMP, MTCO1P14, KCNF1, AIRE, METTL24, RP11-707M1.7, WDR6, AK4P6, RP11-670N15.2, TRBV12-2, ZNF402P, POLR2A, ZNF205, FGF17, NTHL1, RPL23AP91, WDR24, RPS15AP18, RP11-54F2.1, KCNA5, OR5BJ1P, MTND1P16, PCDHA7,
XAB2, SLC29A4P2, AC133551.1, WDR86, TCEA2, ADAMTS10, IRF2BPL, ZDHHC20P3, CRB2, SLC22A12, NCAM1, RP11-263K4.1, PTPRS, OR2A14, MAGEL2, TP53TG3F, RP11-85L21.5, CREBBP, OR56A1, DCHS1, ARHGEF17, LDB1, SHLD2P3, RP11-95M15.2, AC130360.7,
AC012358.4, RP11-218E15.1, HOXD10, CRAMP1, CTB-180A7.8, RP11-69A21.2, ATP5MC1P1, PRKAR1B, CACNG5, RP11-239C9.1, RP11-383F6.1, CIMIP5, RP11-644F5.12, B4GALNT4, IQCC, CTSE, FAM171A2, RP11-325L12.3, CFAP144P1, HOXC9, KBTBD6, TMEM132A, LGI3, RP11-795J1.2, CPNE6
